# neuron projection organization

Organism: Homo sapiens
Source: Harmonizome dataset GO Biological Process Annotations 2025
Set type: biological process
Association: gene-biological process associations from curated gene annotations
Measurement: association by literature curation

Genes (18):
ABCD1 GSK3B ATP1A3 PICK1 CHRFAM7A PLS1 INSR DCTN1 APP ARF1 ABCD2 PRNP PSEN1 EPHB2 LGMN KIFBP METAP1 INS

Link: http://amigo.geneontology.org/amigo/term/GO:0106027
